# scriptaid

Organism: Homo sapiens
Source: Harmonizome dataset Guide to Pharmacology Chemical Ligands of Receptors
Set type: ligand (chemical)
Association: receptor-ligand (chemical) associations by expert curation
Measurement: association by literature curation

Genes (9):
- HDAC1 (histone deacetylase 1)
- HDAC2 (histone deacetylase 2)
- HDAC3 (histone deacetylase 3)
- HDAC4 (histone deacetylase 4)
- HDAC5 (histone deacetylase 5)
- HDAC6 (histone deacetylase 6)
- HDAC7 (histone deacetylase 7)
- HDAC8 (histone deacetylase 8)
- HDAC9 (histone deacetylase 9)

Link: http://www.guidetopharmacology.org/GRAC/LigandDisplayForward?ligandId=7505
